Organism: Caenorhabditis elegans
Source: WormBase anatomy annotations

Genes expressed here (5):
- egl-18 (Putative transcription factor egl-18): WBPaper00004833
- elt-6 (Transcription factor elt-6): WBPaper00040986; WBPaper00004833
- hcp-3 (Histone H3-like centromeric protein hcp-3): uncertain, WBPaper00005281
- nhr-2 (Nuclear hormone receptor family member nhr-2): uncertain, WBPaper00002779
- ten-1 (EGF-like domain-containing protein;Teneurin-1;Tox-GHH domain-containing protein): WBPaper00025239

Genes expressed here: WBPaper00040986 (5):
- F21D5.9 (C2H2-type domain-containing protein)
- myrf-2 (Myelin regulatory factor homolog 2, N-terminal)
- fkh-4 (Forkhead box protein fkh-4)
- R144.3 (C2H2-type domain-containing protein)
- cdc-5L (Cell division cycle 5-like protein)

Structure: ABprpaappp
embryonic cell
Identifier: WBbt:0006280
Parent terms: is a embryonic cell
